# PK1

Organism: Homo sapiens
Source: Harmonizome dataset CCLE Cell Line Gene CNV Profiles
Set type: cell line
Association: gene-cell line associations by copy number variation of gene across cell lines
Measurement: copy number variation by microarray

A immortal human cell line cell that has the characteristics: Human pancreatic carcinoma cell line. RCB2138 is derived from the same patient.TKG0239(Deposited from Tohoku Univ.). (Cell Line Ontology, CLO_0050105)

High copy number (117):
SH3TC2, ABLIM3, TM2D3, OR4F13P, TARS3, OR4F6, OR4F15, DHRS11, MRM1, PIGW, SLC9A9, ZNHIT3, MYO19, NUP98, PGAP2, RHOG, MIR4687, CTSLP2, LHX1, NQO1, NOB1, GGNBP2, OR52B4, KRTAP9-2, STIM1,
RRM1, LOC100506082, LHFPL1, ZHX3, SORD, SHLD2P3, CADPS, AATF, MIR2909, C17orf78, CDYL2, SPNS3, BCAS1, ACACA, DUSP14, TADA2A, GJD3, DDX52, SYNRG, CDC6, TOP2A, TNS4, SOCS7, RARA, LASP1NB,
LASP1, HNF1B, MIR4726, TRIM43, MIR4734, SPMAP1, MIR4727, SNORA21, RPL23, IGFBP4, MRPL45, GPR179, CCR7, TMEM132D, FBXO47, LOC440434, EPOP, LRRC37A11P, CWC25, PCGF2, PIP4K2B, MLLT6, CISD3, PSMB3, OR52M1,
WIPF2, RAPGEFL1, MSL1, LOC100131347, NR1D1, ARHGAP23, CASC3, SRCIN1, NAT10, CAPRIN1, CAT, ABTB2, ARL5C, OR51A4, YWHAEP7, ELF5, LINC01106, PLXDC1, THRA, CSF3, CACNB1, RPL19, STAC2, MED24, PSMD3,
GSDMA, LRRC3C, MED1, LINC02915, ORMDL3, HIC2, FBXL20, JMJD7, JMJD7-PLA2G4B, PLA2G4B, TPTE, TSLIG3B, LINC02694, RASGRP1, SPRED1, EHD4, MRPL42P5

Low copy number (1343):
LOC286059 KCTD20 ACAA1 TNFRSF10B EXOC7 CAMSAP2 MYD88 SPAG16 RHOBTB2 TINAG RIC1 ZNF521 CDH2 MIR802 RUNX1-IT1 MYH4 MYH1 MYH2 PRAMEF10 PRAMEF4 DHCR24 TNFRSF10D LOC254896 RUNX1 RCAN1
MLIP LINC00323 DSCAM-IT1 PLAC4 MIR3197 BACE2 MX2 HNRNPCL2 MX1 RIPK4 PRDM15 LINC00479 LINC00111 LINC00112 MREG SIGLEC15 RPS4Y1 ARMH3 CACNG3 LINC01088 FAM3B CASC15 C2CD2 MYBPH TMPRSS2
DSCAM RNU6-66P LCP1 APOBEC3B TP63 GALNT18 OR4D10 NOMO3 PRAMEF1 TPH2 LINC00102 CD99 CD99P1 TNFRSF10C CHL1 GCM2 CDC45 CTF1 FBXL19-AS1 BCL7C MIR762 HSD3B7 STX1B MIR4519 ORAI3
FBXL19 SETD1A STX4 SYCP2L ZBED1 DHRSX ASMT AKAP17A ASMTL P2RY8 IL3RA CSF2RA MIR3690 CRLF2 ASMTL-AS1 SLC25A6 CPLX1 OR5A2 OR5A1 OR5AN1 CLUHP3 OR4D6 NEB SMAD4 CDKN2B
FBF1 ZNF646 ZNF668 LIPH TRIM16 SHOX AHSP YBX3P1 ZNF843 COX6A2 PYDC1 FRMD1 MARCHF1 APOBEC3A_B CDKN2B-AS1 TRIM65 MRPL38 TRIM47 GALR2 EVPL ZACN CDK3 PRSS53 VKORC1 ERLN
SMIM5 RECQL5 ITGAD ITGAX GTPBP6 PLCXD1 LINC00685 PPP2R3B FOXJ1 GRM7 ZNF629 ARMC5 TGFB1I1 SLC5A2 PYCARD TRIM72 TENM3 ZNF764 DCTPP1 ZNF771 LILRA3 RNF157-AS1 PRAMEF11 FUS ACOX1
TEN1 H3-3B UNC13D TEN1-CDK3 TTC14 BCKDK SEPHS2 MIR4518 ZNF747 LRIG1 SAP30BP ITGAM TBC1D10B SEPTIN1 MYL11 ZNF48 RNF157 LOC730183 SNORA30 FBRS SRCAP LOC100862671 PRSS8 PRSS36 KAT8
RUSF1 ZNF267 ZNF785 ZNF688 ZNF689 LOC613037 GDPD3 MAPK3 KIF2B HSF5 CD2BP2 INPP4B UNK MIR4738 WBP2 SRP68 CCDC39 ZNF768 ITGAL CORO1A TLCD3B FIMP1 ALDOA YPEL3 TBX6
PHKG2 RNF40 CFAP119 PPP4C KRABD5 MIR142 MIR4736 SUPT4H1 TSPOAP1-AS1 CUEDC1 PEX16 LARGE2 FREY1 MAPK8IP1 MET GALK1 SMG1P5 MRPS23 C16orf54 KIF22 MAZ PRRT2 ZG16 CDIPTOSP CDIPT
PAGR1 MVP SEZ6L2 ASPHD1 KCTD13 TMEM219 OR4D1 MSX2P1 TMCC1 OR4D2 MYO15B VEZF1 SRSF1 DYNLL2 CD19 NFATC2IP MIR4517 RABEP2 SPNS1 LAT SH2B1 LOC100289092 ATP2A1 PRR14 ATXN2L
TUFM MIR4721 RNF43 CRY2 SLC35C1 QPRT DNAJC19 SDHAP1 ITGB4 FAM27C SPN PTGER4P2-CDK2AP2P2 FAM27B LPO EPX MKS1 RRN3P2 PACRG HIRIP3 MIR4268 LOC649330 HNRNPCL1 LOC100507384 LINC02716 FXR1
FBXO9 C16orf82 PEX5L SLC7A5P1 CHPF TMEM198 MIR3132 MIR3131 TTLL4 WNT6 WNT10A CYP27A1 CNOT9 STK36 SLC23A3 PRKAG3 RNF25 ASIC4 DNPEP SLC11A1 VIL1 CTDSP1 MIR26B PLCD4 CRYBA2
ABCB6 CFAP65 ZNF142 ZFAND2B DES IHH USP37 LOC100129175 FEV GMPPA RETREG2 SPEG BCS1L LINC00608 MIR375 CDK5R2 MIR153-1 RESP18 STK16 DNAJB2 GLB1L ANKZF1 ATG9A PTPRN TUBA4A
TUBA4B AQP7P1 MPO TSPOAP1 GSTA3 SLC4A3 STK11IP OBSL1 INHA NFKBIE MIR4647 SLC35B2 TMEM151B HSP90AB1 SLC29A1 LOC554206 PRAMEF2 IL21R-AS1 SPATS1 MIR4642 GSTA4 CILK1 GCM1 IL27 CLN3
APOBR NUPR1 SBK1 COG7 FLJ21408 CXCR1 CXCR2 NHEJ1 CATIP TMBIM1 GSTA5 LOC646903 PFN2 LCMT1-AS2 ZKSCAN2 DRC5 SGF29 SULT1A2 IL17F IL17A MIR206 MIR133B MCM3 EFHC1 PAQR8
GSTA7P LOC730101 SGK1 MYO16 PHF21A MIR5685 MRPL14 TMEM63B RPS16P5 ELOVL5 CAPN11 HS3ST2 CDC5L FARSB EARS2 GGA2 CXCR2P1 GPBAR1 AAMP PNKD RUFY4 CNPPD1 KLHL31 SCNN1G XPO6
RBBP6 CHP2 PGK2 CRISP3 CRISP2 GLYATL3 RHAG C6orf141 CHST1 AQP8 LCMT1 KDM8 AARS2 H2BW1 DOC2A INO80E IFI30 PIK3R2 TNRC6A SLC5A11 MIR3188 JUND LRRC25 MIR3189 GDF15
PGPEP1 LSM4 HCRTR2 GFRAL UBFD1 CCDC140 MOGAT1 RPL18A JAK3 SNORA68 MAP1S UNC13A F2RL3 SIN3B NSMCE1 LINC03040 ARPC2 IGFBP5 RPL37A LRRC1 ENPP4 KCNN1 ENPP5 ARRDC2 RNF13
CRISP1 MMUT CENPQ IL12RB1 PLPP5 SGSM3 PLA2G7 ANKRD66 SLC25A27 TDRD6 NR2F6 OCEL1 USE1 MRPL34 DDA1 GTPBP3 ANO8 USHBP1 ANKLE1 BABAM1 ABHD8 MVB12A BST2 NXNL1 PLVAP
PGLS SLC27A1 DEFB112 DEFB113 DEFB110 DEFB133 DEFB114 TEKTL1 CASP14 WIZ MIR1470 RASAL3 PGLYRP2 SLC1A6 OR7A5 OR7A10 OR7C1 ZNF333 OR7A17 OR7C2 METAP2 HAL ELK3 MPV17L2 KCNE4
TRAM2 GUCA1B MRPS10 TFAP2D MIR331 MIR3685 VEGFA GTPBP2 MAD2L1BP RSPH9 MRPS18A IL21R IQCN LOC729966 SSBP4 ISYNA1 ARHGAP17 GTF3C1 SCNN1B NDUFAB1 INSL3 B3GNT3 FCHO1 NIBAN3 CYP4F3
CYP4F22 DDHD2 HAUS8 ADGRF5 OR10H5 CYP4F24P OR10H3 ERN2 TAOK2 TNS1 IGFBP2 CCDC124 CHERP OR10H4 LINC00661 C19orf44 LINC00905 NOTCH3 MAST3 SLC5A5 TMEM221 MEP1A OR1I1 OR10H1 UCA1
HACL2 SYDE1 MIR639 DNAJB1 USP31 TNP1 HOMER3 DDX49 COPE USP44 LTA4H CCDC38 RAB3A FOXD4L5 GUCA1A CNTN1 TMEM14A TFAP2B PGC TJAP1 LRRC73 DLK2 FRS3 TOMM6 PRICKLE4
DNASE2 POLR1C YIPF3 XPO5 POLH EYS EPHA4 JUNB COMP RTBDN RNASEH2A PRDX2 SACK1B MAST1 PALB2 ACSL3 UBA52 REX1BD TMEM59L PAX3 SGPP2 FKBP8 KXD1 CRLF1 ELL
SMIM7 SNORD41 COLGALT1 CYP4F8 DNPH1 TTBK1 ZNF318 SLC22A7 CRIP3 HOOK2 BEST2 GET3 TRIR ADGRF1 KLF1 SYCE2 GCDH MIR5700 CEP83-DT MIR4641 PLK1 DCTN5 FAM32A RAB8A CIB3
HSH2D LOC642236 AMDHD1 PECR TMEM169 LOC641367 LRRC3 LRRC3-DT ZNF100 KRTAP10-3 KRTAP10-2 KRTAP10-1 CFAP410 TSPEAR-AS2 KRTAP10-6 KRTAP10-5 KRTAP10-4 CALR3 ADGRF4 EPHX3 BRD4 NSD3 OPN5 ADGRF2P TFEB
CYP39A1 HLA-DRB1 SUMO3 PALM3 DCAF15 PODNL1 IL27RA ZNF726 RLN3 BRME1 CC2D1A GUSBP4 TBCC ATP6V0CP3 BICRAL PEX39 RPL7L1 ANKRD20A1 PKNOX1 LINC01547 U2AF1 NDUFV3 KRTAP10-8 KRTAP12-1 KRTAP12-2
KRTAP12-3 KRTAP12-4 KRTAP10-9 KRTAP10-11 NDUFB7 KRTAP10-10 CLEC17A IER2 STX10 NACC1 LYL1 TRMT1 LINC01963 XRCC5 MIR586 BAG2 RAB23 BYSL MED20 KLHL26 CRTC1 PDE4C OR4C46 TAF8 OR4A5
UBE2G2 APOBEC2 OARD1 TSPO2 TREML1 TREM2 TREML3P TREML5P TREML4 TREM1 NCR2 NWD1 SUGP2 FBXW9 DHPS MAN2B1 WDR83 WDR83OS PTK7 SRF PCLO LINC01512 TNPO2 TPM4 CERS1
GDF1 GADD45GIP1 RAD23A NR2C2AP RFXANK DAND5 FAM74A3 SPATA31A3 FARSA CUL9 CALR HAPLN4 NCAN TM6SF2 COL21A1 CPAMD8 KLF2 FOXP4 GIPC1 PTGER1 ADGRE5 DDX39A RUNX2 PCDH15 TMEM161A
EPS15L1 PFKL AIRE ICOSLG PWP2 GATD3 PROS1 SCG2 MEF2B MLIP-IT1 ZNF658 UGT3A1 ADGRL1 RFX1 LOC100507373 ASF1B SAMD1 PRKACA LOC113230 MIR181D MIR181C MIR24-2 MIR27A NANOS3 MIR23AHG
MIR23A MRI1 C19orf53 YJU2B ZSWIM4 KLHDC3 GNMT CNPY3 PTCRA MEA1 RRP36 PPP2R5D PEX6 CUL7 MRPL2 KLC4 HAVCR1P1 UBR2 PRPH2 CACNA1A TNFRSF21 CBS ADGRE3 PICSAR LINC00163
BMP5 SULT1A1 ADGRE2 PKHD1 SNRPF NTN4 ZNF681 BEND6 BORCS8 BORCS8-MEF2B USP49 TDRG1 LOC100129027 ZNF564 RSPH1 MRPL44 SERPINE2 TFF1 NFYA UNC5CL TREML2 ZNF791 TMEM38A MYO9B RRP1
LOC284837 CSTB RRP1B PDXK NR2C1 KRT19P2 MIR492 NDUFA12 AP1M1 PKN1 H3P6 ZNF43 SMARCAL1 DNMT3L TRERF1 ARMC6 AP1S3 TFF2 TMPRSS3 CEP83 TFF3 ITGB2 ITGB2-AS1 GSTA1 HMGN1
ABCC10 PTCHD4 ZNF254 SLX9 BRWD1-AS1 TECR CLPSL2 AKAP8 ZNF442 ZNF799 KERA LUM EPYC CCER1 NFIX DEF6 ZNF76 FANCE RPL10A TCF15 SRXN1 C6orf132 SSR4P1 RPSA2 VEZT
UPF1 CCL20 WDFY1 SPATC1L LINC00951 FTCD ZNF709 PCBP3 COL6A1 COL6A2 OR10H2 NDUFA13 YJEFN3 CILP2 TSSK6 ZNF451 KIAA1586 SUGP1 MOCS1 MIR5702 ZNF208 ATIC DONSON FN1 SON
SLC25A42 KRTAP10-7 KIFC1 ZBTB9 CRYAA CLLU1-AS1 CLLU1 PLEKHG7 DAXX PFDN6 RGL2 ZBTB22 TAPBP UMODL1-AS1 AGPAT3 MIR1275 SMIM29 HMGA1 RPS10 NUDT3 RPS10-NUDT3 LHFPL5 SRPK1 SH3BGR ZNF295-AS1
ZBTB21 ZNF98 ZNF729 ZNF492 GOLGA2P9 MIR5690 ARMC12 AKAP8L ZNF433 ZNF763 DCN COL18A1-AS2 LINC00615 ZNF491 ZNF440 TEAD3 SCUBE3 CBR1 SETD4 POFUT2 LOC642852 CSNK2A1 CBR3 SPDEF PACSIN1
CHAF1B MORC3 SNX29P2 ZNF676 LINC01016 LEMD2 MLN KATNIP WDR46 B3GALT4 RPS18 MDC1 TUBB FLOT1 IER3 KRTAP10-12 FAM124B CUL3 SLC19A3 MIR4760 MAU2 LOC646736 MCM3AP-AS1 UQCC2 LSS
DIRC3 B3GALT5-AS1 LINC00114 B3GALT5 SIK1 CRYZL1 ZNF724 IL4R GART PHF1 CUTA MIR5004 BAK1 LINC00336 GGNBP1 TRAPPC10 TRPM2 PSMG1 CCND3 BRWD1 CLPS ATP5PO SLC5A3 SNRPC MRPS6
GET1 LCA5L C6orf136 NRM DHX16 ATAT1 PPP1R18 TCP11 CLPSL1 ZNF833P ZNF563 ZNF823 ZNF439 ATXN7L3B ZNF441 MAPK13 IGSF5 NRG1 TULP1 PPARD ZNF682 KCNK16 DAW1 SCRT2 BRPF3
ZNF675 SIM2 KCNK17 COL11A2 RXRB HLA-DPA1 MIR219A1 HSD17B8 HCG25 VPS52 SLC39A7 RING1 ADCY10P1 LOC100132352 CAPS2 SLC19A4P MFF MIR5703 LPAR2 GMIP PBX4 TM4SF20 ILRUN SLC37A1 ZNF728
ZNF91 IRS1 IL10RB-DT ITPR3 GLIPR1L1 MIR4439 LINC00313 IL10RB GSTA2 LINC00310 MCM3AP DNAJC28 MRPL42 SOCS2-AS1 SOCS2 DSCAM-AS1 SYNGAP1 RCAN2 KDM6A LINC00649 PTTG1IP TAF11 BLTP3A SMIM11 KCNE2
DSCR8 DSCR4 DSCR10 SLC26A8 MAPK14 ZNF99 IFNAR2 BTG1 KRR1 GLIPR1 ZNF20 FKBPL ZNF627 ATF6B HLA-DMB SFTA2 GTF2H4 VARS2 MIR4640 DDR1 ZNF878 ZNF69 MUC21 LINC01548 IFNAR1
HLA-DOA BRD2 LINC00663 KCNC2 PIGP ETV7 ATP13A1 COL4A3 ZNF101 BNIP5 HLA-DQA2 GLIPR1L2 DIP2A-IT1 LINC00319 YBEY CYP4F11 NUDT4 HMGCLL1 LOC151484 GPR55 HLA-DMA ETS2 ACP5 HLA-E GNL1
FAM74A1 ZNF625 HLA-C ZNF788P ZNF44 ZNF136 HCG27 POU5F1 TCF19 ZNF625-ZNF20 MUC22 C6orf15 KCNK5 CDSN ZNF700 MUCL3 PCP4 ZNF253 MIR4322 EIF3G DNMT1 S1PR2 SNORD105 SNORD105B P2RY11
SHFL KIF6 SAYSD1 SPHKAP ZNF653 DSCR9 ELOF1 PRKCSH ODAD3 CNN1 ECSIT ELAVL3 RGL3 EPOR SWSAP1 LOC606724 SLX1A-SULT1A3 SLX1A SLX1B LOC388242 BOLA2 LOC613038 SULT1A4 SULT1A3 BOLA2B
SLX1B-SULT1A4 TMEM50B ZNF443 PSORS1C2 PXT1 AGFG1 GRM4 SLC35E1 MRPS18B PRR3 MIR877 ABCF1 PPP1R10 LINC00607 C21orf58 DST PCNT DHRS4L2 UBE2N ANKS1A PSMD1 HTR2B SPATA3 SPATA3-AS1 GUSBP2
OLIG1 LINC00471 B3GNT7 SNORD82 SNORA75 SNORD20 COL18A1-AS1 KCNB2 MIR1471 COPS7B NPPC PDE6D PTMA VWC2L-IT1 IFNGR2 ZNF844 PSMB8 PSMB8-AS1 PSORS1C1 TAP2 ZNF93 RDH8 ZNF90 LOC100133286 AIF1
HS3ST4 FGD6 TNXA CYP21A1P CYP21A2 LOC100131047 DOCK10 TMEM205 PLPPR2 RAB3D ZNG1E FOXD4L3 ADARB1 C2orf72 ANGPTL8 LOC100128714 VPS26C ZNF506 BBS10 TTC3 OR12D2 OR11A1 OR14J1 OR5V1 OR12D3
OR10C1 TRIM27 LOC401242 LOC100129636 ZNF311 OR2W1 OR2B3 HLA-DRA RIPPLY3 CD2AP SMG1P2 TSBP1 TSPAN19 SLC6A15 NYAP2 TMCC3 RHBDD1 TIMM29 YIPF2 HLA-DRB5 TEX44 MIR618 MIR4699 MDGA1 LOC151475
CAB39 OLIG2 ALX1 OR2J3 LINC00293 ITM2C ABCG1 ARMC9 MIR4777 MIR1181 NUCLEOLIN TMED1 MIR199A1 ALPP MCCD1 KCNJ15 SLC19A1 LOC100287846 HLA-L RPP21 LINC01619 S100B COPS8 PSORS1C3 SNORD84
BARD1 PPAN-P2RY11 PPAN C3P1 TYK2 CDC37 UMODL1 NCR3 TNF LST1 LTB LTA NFKBIL1 ATP6V1G2 MIR4646 APOM LY6G5C LY6G5B CSNK2B GPANK1 C6orf47 C4B GLO1 DXO WHR1
MIR1236 C4B_2 C4A DAAM2 CCDC159 KANK2 OSBPL8 PDE4A RNF8 PIM1 CCDC167 HLA-DPB1 MICB OR2H1 MYF5 MYF6 BTNL2 MIR617
